Organism: Homo sapiens
Source: ChEA3 tissue library, muscle
Content: genes co-expressed with the factor in samples of this tissue

Co-expressed genes (300):
WSCD1, MAP2K1, RPL37A, CYRIB, TUBA4B, SLC25A24P1, TLL2, MSTN, NBPF4, ST13P4, RPL13P, EDN3, TRIL, RPS2P55, RP11-452G18.2, CEACAM21, PTMAP2, IGHVII-44-2, GAGE1, VAX1, SP3P, SLC38A4, KLRC2, CTAG1A, DSCR8,
KLRC3, DSCR4, HOXA9, CXorf49, CXorf49B, CENPV, YBX1P2, CTAG1B, CTAG2, MESTP4, LHFPL3, ACTG1P15, GAGE2A, XAGE1A, RP11-494M8.1, RBBP4P4, RPL36A-HNRNPH2, MED15P1, TUFMP1, YBX1P6, RBBP4P5, HNRNPA1P57, PTMAP3, AC103563.3, CIMIP2A,
LHX6, HOXA7, XAGE1B, HNRNPA1P39, RP11-561N12.2, PHB1P18, RP11-386G11.11, PABPC1P10, CLEC2L, HNRNPA1P30, OR8G3, MAGEA6, RP11-402P6.12, GAGE12J, PRAME, MTND5P30, HNRNPA1P22, RP11-405A12.1, NF1P4, NXPH1, TTI1, EIF4BP3, MAGEA12, NKX6-3, SNX18P14,
AL022344.2, FAM217B, RP5-1106E3.1, UBE2MP1, HNRNPA1P2, MED15P6, RPS3AP52, HNRNPA1P65, EIF4A2P4, AGPAT5, RP11-124D9.1, HNRNPA3P5, RPL7AP58, MAGEA11, HMGB1P13, RP11-486O13.5, CT45A6, HORMAD1, RP11-589F5.4, HNRNPA1P18, XRCC6P4, CNOT9, RP11-156F23.2, POLR2D, RP11-752G15.4,
HNRNPA3P3, AC103563.2, RP11-159H22.1, AC073900.4, RP11-669B18.1, CT45A2, NPM1P31, TM4SF18, HNRNPKP4, TUBA3E, AC004129.9, RPS11P7, SLC25A5P3, SIX1, AP4B1, EEF1A1P33, MAGEA3, AC007325.3, AC023491.1, AC073310.4, PPP1R11P1, POTEG, EIF2S2P2, JAG2, CCND3,
RP11-533F5.2, RP11-760D2.10, RPSAP61, HNRNPA1P38, RP11-745A24.2, LRTM2, YBX1, EIF4E2, RP11-193H5.2, GS1-21A4.2, OLA1, RPL21P108, RP11-134K13.2, ACTBP9, HNRNPA3P14, RP11-312J18.5, SETP4, MANEAL, CT45A1, UHRF1, UBE2SP1, MKRN3, AC074121.4, HNRNPA1P28, CT45A8,
CT45A5, GNG2, RPS10P28, RPS2P35, SMAD1, CTD-2013N17.1, RP11-402J6.3, TRGV3, COA7, FARSB, RP11-433A19.2, MRLN, RPL13P2, POLR1E, PHB1P8, SOX8, HNRNPA1P51, RP3-347M6.2, TUBA4A, KCNC1, YWHAZP2, MYOD1, HNRNPA3P4, RP5-1100H13.3, VAV3,
RPS3AP9, CTD-2574D22.6, HNRNPA1P56, RP11-141P6.1, RPS2P2, RP11-164H5.1, RP11-444J21.2, CHTOP, ACTBP11, NUS1P3, KRTAP3-2, HNRNPA1P64, CNOT7P2, NXF2, RP11-424C20.2, MAP2K1P1, GS1-257G1.1, HOXA6, RPL29P7, EIF2B2, SPRY2, RP11-956J14.2, HNRNPA1P37, MAGEA10, NUDT3,
GLRXP1, EIF4A1P5, RP3-486D24.1, SETSIP, PDE4DIPP4, RPL23AP63, PRKRA, HMGN2P17, PITX3, RPS2P48, RP4-595K12.1, FAM171B, EIF4A1P4, NET1, EXOSC2, HNRNPA1P9, ANKRD26P1, RP11-584P21.4, PSMB7P1, RP11-941H19.2, ADSL, RP11-344N17.6, LHX2, HOXB7, CFL1P2,
HSPA8P7, ANP32BP1, OIP5, MESTP3, RP11-140L24.4, AC073610.5, CTD-2033A16.2, SAPCD2, XRCC6P3, CKS1BP6, VXN, KMT5AP1, AP001425.14, TRIM72, CTD-2116N17.1, HNRNPCP2, RPL23AP2, PSMD7P1, USP10, HNRNPA3P6, PPEF1, VMO1, ZC3HC1, RP11-537H15.4, GABRA3,
RP11-6K23.1, HNRNPA1P17, NGFR, RP11-9L18.2, RP11-81H14.3, HNRNPA1P55, RP11-655B23.1, RP11-815N9.2, IGHVIII-38-1, TSEN15P1, HOXA4, ELOA, PRAC1, TTC4, CHRND, SAMD5, GCSH, SIX2, ST13P2, MTBP, ABHD17AP6, EEF1A1P13, DYNLL1P1, RP11-452G18.1, COBL,
RP11-79L9.2, RP11-267D19.2, TBC1D14, HSPA8P11, GTF2IP6, DSCC1, CT45A9, TTYH2, ST8SIA4, TSR1, MAGEA2, MTND4P28, ASS1P9, CNN2P7, RP11-419M24.5, PAICSP3, RPL12P38, CTC-534B23.1, CBX3P1, CAPN3, GAS1, H2AC1, HNRNPA1P23, RP11-522B15.6, ZNF778

Transcription factor: ZIC1 (Zic family zinc finger 1)
